# adult cuticle development variant

Organism: Caenorhabditis elegans
Source: WormBase phenotype annotations

Any variation in the progression of the formation of the rigid external coating (which is secreted by the hypodermis, seam and some interfacial epithelial cells) over time in adults compared to control animals (Wormatlas).

Genes whose perturbation gives this phenotype (3):
- hbl-1 (C2H2-type domain-containing protein;Hunchback-like protein): (RNAi) WBPaper00005908
- lin-29 (C2H2-type domain-containing protein;Zinc finger transcription factor lin-29): (allele) WB:WBVar00089429
- lin-41 (Protein lin-41): (RNAi) WBPaper00005908

Identifier: WBPhenotype:0000448
Parent terms: is a adult development variant
